GO term: regulation of axon extension involved in axon guidance
Species: Sus scrofa
Database: Gene Ontology annotations
Description: Any process that modulates the frequency, rate or extent of axon extension involved in axon guidance.
Identifier: GO:0048841
Parent terms: is a regulation of axon extension
Regulates: regulates axon extension involved in axon guidance
Child terms with annotated genes: positive regulation of axon extension involved in axon guidance (3)
Aspect: biological process
Evidence codes: IEA electronic annotation

Genes annotated directly (2):
- PLXNA4 (plexin A4): involved in, IEA
- SEMA3A (semaphorin 3A): involved in, IEA

Further genes annotated to more specific terms (3):
DSCAM, NRP1, VEGFA
